Compound: formononetin
Species: Homo sapiens
Database: DSigDB
Evidence: ChEMBL activity

Targets (2):
- HSD17B10 (hydroxysteroid 17-beta dehydrogenase 10): Potency 39810.7 nM; Potency 31622.8 nM
- SMN1; SMN2: Potency 11220.2 nM
